Organism: Homo sapiens
Source: Enrichr library Rummagene signatures
Set type: gene sets mined from supplementary tables of open-access papers
Resource: https://rummagene.com/

Labelled down (180):
BUD23, CAVIN1, E2F1, E2F3, E2F7, ELK3, ERBB2, ESR1, ESRP2, ESRRA, ESYT1, ETS1, F2RL1, FEV, GHSR, GLO1, GRB2, GREM2, GRIN2A, GSPT1, HAMP, HEYL, HIF1A, HMGA1, HNRNPAB,
HNRNPR, HSBP1, HSF1, IFITM1, IFITM3, IGF2, INSM1, IRAK1, IRF5, IRF7, JUN, KARS1, KCNA3, KCNH1, KHSRP, LDHA, LEPR, LMO4, LSM14A, MAN2B1, MAP3K5, MCM3, MECP2, MED1, MED12,
MED31, MMP2, MNDA, MNT, MORF4L2, MPV17L2, MRTFA, MSX2, MTA2, MUC1, MYT1L, NEK4, NEUROD1, NFE2L2, NFKBIB, NFKBIL1, NFYC, NME1-NME2, NME2, NME2P1, NOSTRIN, NR1H2, NR1H4, NR5A2, NSD3,
NSG2, NUP85, NUP88, OLFM1, PAWR, PBX1, PCSK1, PIH1D1, PINK1, PIR, PKHD1, PLCB4, PNMA2, POLR2H, PRDM16, PRKAR1A, PRKRA, PRLR, PRRX1, PSMB10, PSMD2, PSMD3, PSMD7, PTPN22, PTRH2,
PYHIN1, RAB11B, RAB2A, RALA, RBM14, RBM14-RBM4, REL, RELA, RHOG, RNF144A, RUNX1, RUVBL2, S1PR3, SAFB, SAP18, SAV1, SCRT2, SDF2, SDF4, SELENOT, SEMA3E, SEPHS2, SFPQ, SIGMAR1, SIRT7,
SIX2, SKIC2, SKP1, SLC4A2, SLC6A17, SLC9A1, SMAD1, SMAD6, SMARCB1, SMARCC1, SMARCD1, SMG5, SMO, SNCA, SNRNP70, SNRPN, SNURF, SNX6, SOD2, SPOP, SRCAP, SREBF2, SRPK1, SSB, SYNPO,
SYT13, SZT2, TADA3, TANK, TAPBP, TCF3, TCIRG1, TFE3, TGIF1, TGIF2, THOC5, TM9SF1, TMEM45B, TNIP1, TRADD, TRIM25, TRIM31, TRIM32, TRIM9, TRPV4, TTYH3, TUBB4A, UBA7, WDR1, XRCC6,
YAP1, YWHAQ, ZBTB45, ZC3H12A, ZNF205

Set: PMC6547541-13059 2019 1713 MOESM2 ESM.xlsx-Betw DN-Unnamed 35
Study: PMC6547541
